Organism: Danio rerio
Source: Gene Ontology annotations
Aspect: molecular function
Evidence codes: IBA biological aspect of ancestor; IEA electronic annotation

Genes annotated directly (1):
- grk3: enables, IEA; IBA

Genes annotated directly: enables, IEA (6):
grk4, grk5, grk5l, grk6, grk7a, grk7b

GO term: G protein-coupled receptor kinase activity
Catalysis of the reaction: ATP + G protein-coupled receptor = ADP + G protein-coupled receptor phosphate.
Identifier: GO:0004703
Synonyms: G protein coupled receptor phosphorylating protein kinase activity; G-protein-coupled receptor phosphorylating protein kinase activity; GPCR phosphorylating protein kinase activity
Parent terms: is a protein serine/threonine kinase activity
Child terms with annotated genes: rhodopsin kinase activity (6)
